microvillus assembly
Bos taurus, Gene Ontology annotations

Formation of a microvillus, a thin cylindrical membrane-covered projection on the surface of a cell.

Identifier: GO:0030033
Parent terms: is a microvillus organization; is a plasma membrane bounded cell projection assembly
Child terms with annotated genes: microvillar actin bundle assembly (1)
Aspect: biological process
Evidence codes: IEA electronic annotation

Genes annotated directly (1):
- NHERF1 (NHERF family PDZ scaffold protein 1): involved in, IEA

Further genes annotated to more specific terms (1):
- ESPN (espin)
